Organism: Saccharomyces cerevisiae S288C
Source: Alliance of Genome Resources disease annotations
Evidence codes: IEA electronic annotation

Associated genes (1):
- KEX2 (kexin KEX2): implicated via orthology, IEA based on PCSK1 (Hsa)

Disease: proprotein convertase 1/3 deficiency
A syndrome characterized by severe childhood obesity, hypoadrenalism, hypogonadism, reactive hypoglycaemia, and elevated circulating levels of certain prohormones that has material basis in homozygous or compound heterozygous mutation in the PCSK1 gene on chromosome 5q15.
Identifier: DOID:0111698
Synonyms: obesity and endocrinopathy due to impaired processing of prohormones; obesity due to prohormone convertase I deficiency; obesity with impaired prohormone processing; PCI deficiency; PCSK1-RELATED CONDITION
Parent terms: is a autosomal dominant disease; is a autosomal recessive disease; is a syndrome; is a endocrine system disease; is a obesity
